Organism: Homo sapiens
Source: Enrichr library BioPlex 2017
Set type: proteins that physically interact with the named protein or belong to its complex
Resource: http://bioplex.hms.harvard.edu/

Genes (28):
- ARHGEF26 (Rho guanine nucleotide exchange factor 26)
- ATP5F1D (ATP synthase F1 subunit delta)
- BPNT1 (3'(2'), 5'-bisphosphate nucleotidase 1)
- CLPB (ClpB family mitochondrial disaggregase)
- DHRS4L2 (dehydrogenase/reductase 4 like 2)
- DIRAS3 (DIRAS family GTPase 3)
- ECSIT (ECSIT signaling integrator)
- FOXRED1 (FAD dependent oxidoreductase domain containing 1)
- HSD17B8 (hydroxysteroid 17-beta dehydrogenase 8)
- LDHAL6B (lactate dehydrogenase A like 6B)
- METTL2A (methyltransferase 2A, tRNA N3-cytidine)
- MRM1 (mitochondrial rRNA methyltransferase 1)
- MRM3 (mitochondrial rRNA methyltransferase 3)
- MRPL12 (mitochondrial ribosomal protein L12)
- MRPL21 (mitochondrial ribosomal protein L21)
- MTG2 (mitochondrial ribosome associated GTPase 2)
- NDUFA10 (NADH:ubiquinone oxidoreductase subunit A10)
- NDUFS7 (NADH:ubiquinone oxidoreductase core subunit S7)
- NUDT6 (nudix hydrolase 6)
- PDHX (pyruvate dehydrogenase complex component X)
- PPA2 (inorganic pyrophosphatase 2)
- SUCLA2 (succinate-CoA ligase ADP-forming subunit beta)
- TMEM70 (transmembrane protein 70)
- TRIM43 (tripartite motif containing 43)
- TRMT61B (tRNA methyltransferase 61B)
- TSFM (Ts translation elongation factor, mitochondrial)
- TUFM (Tu translation elongation factor, mitochondrial)
- YBEY (ybeY metalloendoribonuclease)

Set: MTIF2
